# response to toxic substance

Organism: Arabidopsis thaliana
Source: Gene Ontology annotations
Aspect: biological process
Further genes annotated only to more specific terms: 332
Evidence codes: IDA direct assay; IMP mutant phenotype; ISS sequence or structural similarity

Any process that results in a change in state or activity of a cell or an organism (in terms of movement, secretion, enzyme production, gene expression, etc.) as a result of a toxic stimulus.

Genes annotated directly (3):
- ALF5 (MATE efflux family protein): acts upstream of or within, ISS PMID:11449055
- GT72B1 (UDP-Glycosyltransferase superfamily protein): acts upstream of or within, IDA PMID:12753587
- HK2 (histidine kinase 2): involved in, IMP PMID:17216481

Identifier: GO:0009636
Parent terms: is a response to chemical
Child terms with annotated genes: response to herbicide (14); response to mycotoxin (4); response to microbial phytotoxin (6); response to insecticide (1); cellular response to toxic substance (197); detoxification (308)
